Organism: Homo sapiens
Source: Probes & Drugs

Targets (7):
- F12 (coagulation factor XII): inhibitor; covalent; biochemical pActivity 6.64
- F2 (coagulation factor II, thrombin): inhibitor; covalent; biochemical pActivity 8.82
- KLK2 (kallikrein related peptidase 2): inhibitor; covalent
- PRSS1 (serine protease 1): inhibitor; covalent
- PROC (protein C, inactivator of coagulation factors Va and VIIIa): inhibitor; covalent
- GZMA (granzyme A): inhibitor; covalent
- F9 (coagulation factor IX): inhibitor; covalent

Compound: PPACK
